Organism: Homo sapiens
Source: Harmonizome dataset GO Biological Process Annotations 2015
Set type: biological process

Genes (24):
- VPS25 (vacuolar protein sorting 25 homolog)
- NEDD4 (NEDD4 E3 ubiquitin protein ligase)
- SCARB2 (scavenger receptor class B member 2)
- GCC2 (GRIP and coiled-coil domain containing 2)
- HGS (hepatocyte growth factor-regulated tyrosine kinase substrate)
- SNX16 (sorting nexin 16)
- GOSR2 (golgi SNAP receptor complex member 2)
- VPS28 (VPS28 subunit of ESCRT-I)
- VTI1A (vesicle transport through interaction with t-SNAREs 1A)
- RAB7A (RAB7A, member RAS oncogene family)
- ZFYVE16 (zinc finger FYVE-type containing 16)
- SNF8 (SNF8 subunit of ESCRT-II)
- NAGPA (N-acetylglucosamine-1-phosphodiester alpha-N-acetylglucosaminidase)
- BECN1 (beclin 1)
- VPS41 (VPS41 subunit of HOPS complex)
- TRAPPC8 (trafficking protein particle complex subunit 8)
- PIK3R4 (phosphoinositide-3-kinase regulatory subunit 4)
- VTI1B (vesicle transport through interaction with t-SNAREs 1B)
- SORL1 (sortilin related receptor 1)
- VPS13D (vacuolar protein sorting 13 homolog D)
- AP3M1 (adaptor related protein complex 3 subunit mu 1)
- VPS13A (vacuolar protein sorting 13 homolog A)
- AP3B1 (adaptor related protein complex 3 subunit beta 1)
- VPS13C (vacuolar protein sorting 13 homolog C)

Gene list: protein targeting to vacuole
The process of directing proteins towards the vacuole, usually using signals contained within the protein. (Gene Ontology, GO_0006623)
Link: http://amigo.geneontology.org/amigo/term/GO:0006623
